# SEC61A1

Organism: Homo sapiens
Source: Harmonizome dataset Pathway Commons Protein-Protein Interactions
Set type: interacting protein
Association: protein-protein associations from low-throughput or high-throughput protein-protein interaction data
Measurement: association by data aggregation

Sec61 alpha 1 subunit (S. cerevisiae). The protein encoded by this gene belongs to the SECY/SEC61- alpha family. It appears to play a crucial role in the insertion of secretory and membrane polypeptides into the endoplasmic reticulum. This protein found to be tightly associated with membrane-bound ribosomes, either directly or through adaptor proteins. This gene encodes an alpha subunit of the heteromeric SEC61 complex, which also contains beta and gamma subunits. [provided by RefSeq, Jul 2008] (NCBI Entrez Gene Database, 29927)

Genes (1793):
AASS, ABCB7, ABCC1, ABCC3, ABCE1, ABHD12, ABHD16A, ABI1, ABR, ACACA, ACADS, ACADSB, ACAP2, ACBD3, ACER3, ACO2, ACOT11, ACOT8, ACSF2, ACSL1, ACSL3, ACSL4, ACTA2, ACTB, ACTBL2,
ACTG1, ACTG2, ACTL6A, ACTN4, ADAM10, ADCY8, ADGRF5, ADRB2, ADRM1, AFG3L2, AGK, AGO1, AGO2, AGO3, AGPAT5, AGPS, AGR2, AHCTF1, AHCY, AHNAK, AIDA, AIFM1, AKAP8, AKAP8L, AKT1S1,
ALB, ALDH18A1, ALDH1B1, ALDH3A2, ALDOA, ALG1, ALPI, ALYREF, AMOT, AMPD1, ANAPC7, ANKFY1, ANKRD11, ANXA1, ANXA11, ANXA2, ANXA3, ANXA4, ANXA5, ANXA6, ANXA7, ANXA9, AP1G1, AP1M1, AP1M2,
AP1S1, AP2A1, AP2A2, AP2B1, AP2M1, AP3B1, AP3D1, AP3M1, AP3S1, APMAP, APOA2, APOB, APOBEC3B, APPL2, APRT, ARAF, ARAP1, ARAP3, ARCN1, ARF1, ARF4, ARF6, ARFGEF1, ARFGEF2, ARFRP1,
ARHGAP1, ARHGAP17, ARHGAP18, ARHGAP35, ARHGAP8, ARHGEF1, ARHGEF10L, ARHGEF2, ARHGEF26, ARL1, ARL15, ARL2, ARL5A, ARL6IP1, ARL8A, ARL8B, ASAH1, ASPH, ASPSCR1, ASS1, ATAD1, ATAD3A, ATAD3B, ATG3, ATG4A,
ATG4B, ATG5, ATG7, ATL3, ATM, ATP1A1, ATP1B3, ATP2A2, ATP2A3, ATP2B4, ATP5F1A, ATP5F1B, ATP5F1C, ATP5F1D, ATP5MF, ATP5MG, ATP5MK, ATP5PB, ATP5PD, ATP5PF, ATP5PO, ATP6V0C, ATP6V0D1, ATP6V1A, ATP6V1B2,
ATP6V1C1, ATP6V1C2, ATP6V1D, ATP6V1E1, ATP6V1G1, ATP6V1H, ATR, ATXN10, ATXN2L, AUP1, AURKB, B3GNT1, BAG2, BAG4, BAG6, BAIAP2, BAX, BAZ1A, BAZ1B, BCAP29, BCAP31, BCCIP, BCR, BEND5, BET1,
BIN1, BLOC1S1, BLOC1S2, BLOC1S4, BLOC1S5, BLOC1S6, BNIP1, BSG, BUB3, BZW1, C18orf32, C1QBP, C3, CAB39, CAB39L, CACYBP, CAD, CADPS2, CALM1, CALR, CALU, CAMK2G, CANX, CAPN1, CAPN5,
CAPNS1, CAPRIN1, CASC3, CASK, CCDC124, CCDC47, CCDC50, CCDC85C, CCDC9, CCN1, CCNC, CCND1, CCT2, CCT3, CCT4, CCT5, CCT6A, CCT7, CCT8, CDC23, CDC27, CDC37, CDC42, CDC42BPB, CDC42BPG,
CDC42EP1, CDC42SE2, CDC5L, CDH1, CDIPT, CDK1, CDK11A, CDK19, CDK4, CDK5, CEBPZ, CENPV, CEPT1, CERS1, CFL1, CFTR, CHAF1B, CHCHD3, CHCHD6, CHD3, CHD4, CHEK1, CHI3L2, CHMP1A, CHMP1B,
CHMP2A, CHMP5, CHMP6, CHP1, CHTF18, CHTOP, CIB1, CIP2A, CISD2, CIZ1, CKAP4, CKAP5, CKB, CLASP1, CLASP2, CLCA1, CLCC1, CLCN7, CLGN, CLIC1, CLINT1, CLN3, CLN5, CLN6, CLPB,
CLPP, CLPTM1, CLPTM1L, CLPX, CLTA, CLTC, CLTCL1, CNN2, CNNM3, CNPY3, COG3, COG4, COG5, COLGALT1, COMMD3, COMT, COPA, COPB1, COPB2, COPE, COPG1, COPG2, COPZ1, COX17, COX4I1,
COX5A, COX6C, COXFA4, CPLX1, CPNE1, CPNE3, CPSF6, CPT1A, CPT2, CS, CSE1L, CSNK1A1, CSNK1D, CSNK2A1, CSNK2A2, CSTB, CSTF1, CTNNA1, CTNNB1, CTNND1, CTPS1, CTSA, CTSB, CTSD, CUTA,
CUX1, CYB5B, CYB5R3, CYP2C8, CYP51A1, DAD1, DAP3, DARS1, DAZAP1, DCTN2, DCTN3, DDB1, DDOST, DDX1, DDX17, DDX20, DDX21, DDX3X, DDX41, DDX47, DDX5, DDX52, DDX6, DENND3, DES,
DGAT2L7P, DGKK, DGKQ, DHCR24, DHCR7, DHRS7, DHRS7B, DHX15, DHX33, DHX8, DHX9, DIAPH1, DIDO1, DIMT1, DLAT, DLD, DMWD, DNAJA1, DNAJA2, DNAJA3, DNAJA4, DNAJB1, DNAJB11, DNAJB12, DNAJB2,
DNAJB6, DNAJB8, DNAJC10, DNAJC11, DNAJC3, DNAJC7, DNM1L, DNM2, DNMBP, DOCK1, DOCK5, DOCK6, DOCK7, DOCK8, DOP1B, DPM1, DSP, DST, DTNBP1, DUSP3, DYNC1H1, DYNC1I2, DYNC1LI1, DYNC1LI2, DYNLL1,
DYNLRB1, E2F3, ECPAS, ECSIT, EDEM3, EEF1A1, EEF1A2, EEF1B2, EEF1G, EEF2, EFEMP1, EFTUD2, EGFR, EHD1, EHD4, EIF2A, EIF2B1, EIF2B2, EIF2B3, EIF2B4, EIF2B5, EIF2D, EIF2S1, EIF3B, EIF3E,
EIF3H, EIF3I, EIF4A1, EIF4B, EIF4ENIF1, EIF5A, EIF5A2, ELAVL1, ELMO3, ELOB, ELOC, ELP1, ELP6, EMD, ENO2, ENOX2, EP400, EPB41L2, EPB41L5, EPHA2, EPHB2, EPHX1, EPRS1, EPS8, EPS8L2,
EPS8L3, ERBB2, ERBB3, ERBIN, ERCC3, ERGIC1, ERGIC2, ERGIC3, ERH, ERLEC1, ERLIN1, ERLIN2, ERP44, ERRFI1, ESYT1, ESYT2, ETFA, EVL, EWSR1, EXO1, EXOC1, EXOC2, EXOC3, EXOC4, EXOC5,
EXOC6, EXOC7, EXOC8, EXOSC2, EXPH5, F8, FAF2, FAM120A, FAM133B, FAM162A, FAM186B, FANCD2, FANCI, FAR1, FARSA, FASN, FAT1, FBL, FBXO32, FBXO45, FBXW7, FBXW8, FCGBP, FDFT1, FERMT1,
FGD3, FGD4, FIG4, FKBP8, FLG2, FLII, FLNB, FLNC, FLOT1, FNBP1L, FOXK1, FOXK2, FRMPD3, FUS, FYCO1, G3BP1, G3BP2, GAA, GABARAP, GABARAPL2, GADD45GIP1, GALC, GANAB, GAPDH, GAPVD1,
GART, GATAD2A, GBA1, GBF1, GCDH, GCN1, GDI2, GDPD1, GET3, GFAP, GID8, GIGYF1, GIGYF2, GLMN, GLUD1, GLYR1, GM2A, GMDS, GMPS, GNA11, GNAI1, GNAI2, GNAI3, GNAQ, GNAS,
GNB1, GNB2, GNB3, GNB4, GNPAT, GOLGA2, GOLGA7, GOLIM4, GOLPH3, GOLPH3L, GOLT1B, GOPC, GOSR1, GOSR2, GPAM, GPAT4, GPD2, GPRC5A, GRB2, GRIPAP1, GRN, GRTP1, GRWD1, GSK3B, GSTP1,
GTF2I, GTF3C1, GTF3C2, GTF3C3, GTF3C4, GTF3C5, GTF3C6, GTPBP1, GTPBP2, GTSE1, H2BC13, H2BC21, H3C2, HACD3, HACL2, HADHA, HADHB, HASPIN, HAUS1, HAUS3, HAUS5, HAX1, HCFC1, HCLS1, HDAC1,
HDAC2, HEATR1, HECTD1, HELLS, HERC2, HGS, HIGD1A, HIP1, HIP1R, HLA-A, HLA-B, HLA-C, HLTF, HM13, HMOX2, HNRNPA0, HNRNPA1, HNRNPA2B1, HNRNPA3, HNRNPAB, HNRNPC, HNRNPCL1, HNRNPD, HNRNPDL, HNRNPF,
HNRNPH1, HNRNPH2, HNRNPH3, HNRNPK, HNRNPL, HNRNPM, HNRNPR, HNRNPU, HNRNPUL1, HNRNPUL2, HOOK1, HOOK2, HSD17B12, HSD17B3, HSP90AA1, HSP90AB1, HSP90AB2P, HSP90B1, HSPA13, HSPA1B, HSPA1L, HSPA4, HSPA4L, HSPA5, HSPA6,
HSPA7, HSPA8, HSPA9, HSPB1, HSPBP1, HSPD1, HSPH1, HTT, HUWE1, HYOU1, IARS1, IDH3A, IDH3B, IDH3G, IFIH1, IGF2BP1, IGF2BP2, IGKC, IL20RA, ILF2, ILF3, ILK, ILKAP, IMMT, IMPA1,
IMPDH2, INTS3, INTS5, INTS6, IPCEF1, IPO13, IPO4, IPO7, IPO8, IPO9, IQCB1, IQGAP1, IQGAP2, IQGAP3, IQSEC1, IRAK1, IRF9, IRS4, IST1, ITGA4, ITGAL, ITGB1, ITGB2, ITM2B, ITPK1,
IVNS1ABP, JAK1, KAT2A, KCTD6, KDELR2, KDM1A, KEAP1, KHDRBS1, KHSRP, KIAA0930, KIF11, KIF1A, KIF20B, KIF2A, KIF4A, KIF5B, KIFC1, KIR3DL1, KIR3DL2, KLC1, KLC2, KLC4, KLHDC2, KLHL12, KNTC1,
KPNA2, KPNA4, KPNB1, KRT1, KRT10, KRT13, KRT14, KRT2, KRT24, KRT27, KRT5, KRT71, KRT75, KRT9, KRTCAP2, KYAT3, L3MBTL3, LAGE3, LAMP1, LAMP2, LAMTOR3, LANCL1, LARS1, LBR, LDLR,
LEMD3, LETM1, LGALS3BP, LGALS4, LGMN, LGR5, LIMA1, LIMS1, LIMS2, LIN7C, LMAN1, LMAN2, LMBR1, LMNA, LMO7, LONP1, LPCAT1, LRBA, LRCH4, LRP10, LRPPRC, LRRC47, LRRC59, LSG1, LSM12,
LTN1, LTV1, LYN, LYPLAL1, LZTR1, M6PR, MAD2L1, MAGED1, MAGED2, MAGT1, MAIP1, MAP1A, MAP1B, MAP1LC3A, MAP1S, MAP2K2, MAP2K3, MAP2K4, MAP2K6, MAP4, MAP7D1, MAPK1, MAPK13, MAPK14, MAPK3,
MAPK7, MAPK8, MAPK8IP3, MAPKAP1, MAPKAPK2, MAPKAPK3, MAPRE1, MARK2, MARS1, MAT2A, MATR3, MAX, MBD3, MBOAT7, MCCC2, MCM2, MCM3, MCM7, MCRIP2, MDC1, MDH2, MDN1, MED12, MED13, MED13L,
MED14, MED15, MED16, MED17, MED20, MED23, MED24, MED25, MED26, MED27, MED29, MED4, MED8, MED9, MESD, MGME1, MGST1, MICOS13, MIF, MLF2, MLH1, MLLT11, MMS19, MOB1B, MOGS,
MON2, MOSPD2, MOV10, MPHOSPH9, MRE11, MRPS11, MRPS14, MRPS22, MRPS34, MSH2, MSH3, MSH6, MTA1, MTA2, MTAP, MTDH, MTHFD1, MTHFD1L, MTHFD2, MTOR, MTX1, MUC2, MVB12A, MVP, MYBBP1A,
MYC, MYCBP2, MYH9, MYL6, MYO1B, MYO1C, MYO5C, MYO6, MYO7B, MYO9A, MYO9B, MYOF, NAAA, NAGLU, NAP1L1, NAPA, NAPG, NAT10, NCAPG, NCF4, NCLN, NCOA5, NCSTN, NDFIP2, NDN,
NDRG1, NDUFA13, NDUFA5, NDUFA8, NDUFAF3, NDUFAF4, NDUFS1, NDUFS2, NDUFS3, NDUFS7, NDUFS8, NEDD1, NEK1, NEK6, NEK9, NET1, NEU1, NEURL4, NF1, NF2, NFKB1, NGLY1, NIBAN2, NIPSNAP1, NIPSNAP2,
NKIRAS2, NLRX1, NME1, NOC2L, NOLC1, NOMO1, NOMO3, NONO, NOP56, NOP58, NOTCH3, NPC1, NPLOC4, NPM1, NRAS, NRBP1, NSDHL, NSF, NSMAF, NSMCE3, NT5C3B, NUCLEOLIN, NUDC, NUMA1, NUP133,
NUP153, NUP160, NUP205, NUP210, NUP214, NUP50, NUP93, NUP98, OAT, OPRD1, OS9, OSBP, OSBPL10, OSBPL11, OSBPL3, OSBPL8, OSBPL9, OSGEP, OTUD1, OXSR1, P4HA1, PABPC1, PACSIN2, PARK7, PARP1,
PARP12, PARVA, PARVB, PCBP1, PCBP2, PCLO, PCMT1, PCNA, PCTP, PCYOX1, PDCD4, PDCD6, PDCD6IP, PDHA1, PDIA3, PDIA5, PDIA6, PDS5A, PDS5B, PDXK, PDZD8, PEF1, PELO, PFKP, PGAM5,
PGAP1, PGRMC1, PGRMC2, PHB1, PHB2, PHGDH, PHLDA2, PHLDA3, PI4KA, PICK1, PIK3C2B, PIK3R1, PIK3R4, PIKFYVE, PIN1, PITPNA, PITPNB, PITPNM1, PKDREJ, PKM, PKN2, PKP2, PLA2G4A, PLA2G4B, PLEC,
PLEK2, PLEKHA1, PLEKHA2, PLEKHA5, PLEKHA7, PLEKHF2, PLEKHG3, PLEKHH1, PLIN3, PLK1, PLOD1, PLOD3, PLPP2, PLS1, PMF1, PMM1, PMS2, PNKD, POFUT2, POLD1, POLDIP2, POLE, POLG, POLR1A, POLR1B,
POLR1C, POLR2A, POLR2B, POLR2E, POLR2H, PPA1, PPIA, PPM1A, PPM1B, PPP1CA, PPP1CB, PPP1CC, PPP1R7, PPP1R9B, PPP2CA, PPP2CB, PPP2R1A, PPP2R1B, PPP2R2A, PPP2R5C, PPP2R5E, PPP4R3A, PPP5C, PPP6C, PPP6R3,
PPT1, PRAF2, PRDX1, PRDX2, PRDX3, PRDX6, PRKAA1, PRKAB1, PRKAG1, PRKAR2A, PRKCD, PRKCI, PRKCSH, PRKDC, PRPF38B, PRPF39, PRPF6, PRPF8, PSAP, PSEN1, PSMA1, PSMA2, PSMA3, PSMA4, PSMA5,
PSMA7, PSMB1, PSMB3, PSMB4, PSMB5, PSMC1, PSMC2, PSMC3, PSMC4, PSMC5, PSMC6, PSMD2, PSMD3, PSMD4, PSMD6, PSME4, PTBP1, PTGDS, PTGES2, PTK2, PTK2B, PTOV1, PTP4A1, PTP4A2, PTP4A3,
PTPN1, PTPN14, PTPN6, PTPN9, PTPRH, PTRH2, PURA, PYCR2, PYGL, RAB10, RAB11A, RAB11B, RAB13, RAB14, RAB17, RAB18, RAB19, RAB1A, RAB1B, RAB20, RAB21, RAB23, RAB25, RAB2A, RAB33B,
RAB35, RAB3GAP1, RAB3GAP2, RAB43, RAB4A, RAB5A, RAB5B, RAB5C, RAB5IF, RAB6A, RAB7A, RAB8A, RAB9A, RABAC1, RABEP1, RABL2A, RABL3, RABL6, RAC1, RACGAP1, RACK1, RAD23A, RAD23B, RAD50, RAE1,
RAF1, RAI14, RALA, RALB, RAN, RANBP1, RANBP17, RANBP2, RANBP9, RANGAP1, RAP1A, RAP1GDS1, RAP2B, RAPGEF4, RAPGEFL1, RARS1, RASL11A, RASSF1, RASSF5, RB1, RBBP4, RBBP6, RBBP7, RBM12B, RBM14,
RBM15, RBM15B, RBM22, RBM3, RBMX, RBMXL2, RBSN, RBX1, RCBTB1, RCC2, RCN2, RDH11, RDH13, REPS1, RFC1, RFC2, RFC3, RFC5, RFT1, RHBDD2, RHEB, RHOA, RHOC, RHOF, RHOG,
RHOT1, RHOT2, RIC8A, RIF1, RIMS1, RIN1, RINT1, RMND1, RNF126, RNF5, RNGTT, RNH1, RNPS1, ROCK1, RPL11, RPL12, RPL13, RPL14, RPL15, RPL17, RPL18, RPL18A, RPL19, RPL21, RPL22,
RPL23, RPL23A, RPL24, RPL26, RPL27, RPL29, RPL3, RPL31, RPL35, RPL36, RPL38, RPL4, RPL5, RPL6, RPL7, RPL8, RPLP0, RPLP1, RPLP2, RPN1, RPN2, RPP30, RPS13, RPS14, RPS16,
RPS17, RPS2, RPS20, RPS27, RPS27L, RPS28, RPS3, RPS3A, RPS4X, RPS5, RPS6, RPS6KA1, RPS6KA3, RPS6KA4, RPS6KA5, RPS7, RPS8, RPS9, RPSA, RRAS, RRAS2, RRBP1, RRP1, RSF1, RSU1,
RTCB, RTN3, RTN4, RUFY1, RUVBL1, RUVBL2, RYK, S100A11, S100A14, S100A16, S100A7, S100A9, SAAL1, SACM1L, SAFB, SAFB2, SAMHD1, SAR1A, SARS1, SCAMP1, SCAMP2, SCAMP3, SCAMP4, SCARB2, SCCPDH,
SCD, SCFD1, SCFD2, SCO2, SCP2, SCYL1, SDF2, SDF2L1, SDF4, SDHA, SEC11A, SEC11C, SEC22B, SEC23A, SEC24B, SEC31A, SEC61A2, SEC61B, SEC61G, SEH1L, SEL1L, SELENBP1, SEPTIN10, SEPTIN11, SEPTIN14,
SEPTIN2, SEPTIN7, SEPTIN8, SEPTIN9, SERBP1, SERP1, SERPINF1, SERPINH1, SET, SF3A1, SF3B3, SFMBT1, SFPQ, SFT2D2, SFT2D3, SFXN1, SFXN3, SGK3, SGPL1, SH2D3A, SH3BP1, SH3GL2, SH3GLB1, SH3GLB2, SHB,
SHD, SHOC2, SIGMAR1, SIPA1L1, SKP1, SLC16A1, SLC16A3, SLC1A5, SLC25A1, SLC25A10, SLC25A11, SLC25A12, SLC25A13, SLC25A18, SLC25A19, SLC25A21, SLC25A22, SLC25A23, SLC25A3, SLC25A33, SLC25A4, SLC25A5, SLC25A6, SLC27A4, SLC2A1,
SLC30A9, SLC37A4, SLC39A14, SLC39A7, SLC3A2, SLC7A5, SLIRP, SLIT2, SMAD2, SMAD4, SMARCA1, SMARCA5, SMARCC1, SMARCC2, SMC1A, SMC2, SMC3, SMC4, SMPD4, SNAP23, SNAP29, SNAPIN, SNF8, SNHG32, SNPH,
SNRNP200, SNRPC, SNRPD1, SNRPD3, SNRPE, SNRPF, SNRPG, SNTB2, SNX1, SNX12, SNX13, SNX14, SNX15, SNX17, SNX2, SNX27, SNX3, SNX4, SNX5, SNX6, SNX7, SNX8, SNX9, SP1, SPAG5,
SPC25, SPCS1, SPCS2, SPCS3, SPECC1L, SPNS1, SPRYD3, SPTAN1, SPTBN1, SPTBN4, SPTLC1, SPTLC2, SQOR, SQSTM1, SRP68, SRP72, SRP9, SRPRB, SRPX, SRRM2, SRRT, SRSF1, SRSF10, SRSF2, SRSF3,
SRSF4, SRSF7, SRSF9, SSBP1, SSR1, SSR3, SSR4, SSX2IP, ST13, STAG1, STAM, STAMBPL1, STAP2, STARD10, STARD5, STARD7, STAT1, STAT2, STAT3, STAT5A, STAT5B, STAT6, STAU1, STEAP3, STING1,
STIP1, STK3, STK38, STK39, STK4, STOML2, STRBP, STT3A, STT3B, STUB1, STX12, STX16, STX17, STX18, STX3, STX4, STX5, STX7, STXBP2, STXBP3, SUCLA2, SUCLG1, SUCLG2, SUMF2, SUMO2,
SUN1, SUN2, SURF4, SV2A, SWAP70, SYK, SYNCRIP, SYNE2, SYNGR1, SYNJ2BP, TAB2, TAF15, TAGLN, TAGLN2, TAOK1, TAOK3, TAP1, TAP2, TARDBP, TARS2, TBC1D1, TBC1D10B, TBC1D15, TBC1D17, TBC1D4,
TBC1D9B, TBCD, TBK1, TCEAL1, TCEAL2, TCEAL4, TCERG1, TCF7L2, TCP1, TEC, TECR, TELO2, TFG, TFRC, TGFBRAP1, THEM6, THOC2, THOC6, TIA1, TIAL1, TIAM1, TIMM10, TIMM13, TIMM21, TIMM23,
TIMM50, TIMMDC1, TJP1, TJP2, TJP3, TLN1, TLN2, TM9SF1, TM9SF2, TM9SF4, TMED1, TMED10, TMED2, TMED9, TMEM109, TMEM160, TMEM161A, TMEM205, TMEM259, TMEM33, TMEM38B, TMEM43, TMOD3, TMPO, TMSB4X,
TMX1, TNFAIP2, TNFAIP8, TNFRSF1A, TNFRSF1B, TNK1, TNPO1, TNPO2, TNPO3, TNRC6B, TNS2, TNXB, TOM1, TOMM22, TOMM70, TOP1, TOP2A, TOR1A, TOR1AIP1, TOR1AIP2, TP53, TP53BP2, TPM3, TPR, TPRG1L,
TPX2, TRA2A, TRABD, TRAFD1, TRAP1, TRAPPC3, TRAPPC4, TRAPPC5, TRBC1, TRBV12-3, TRIM21, TRIM23, TRIM24, TRIM28, TRIM41, TRIP12, TRIP13, TRMT1L, TRRAP, TSC1, TSC22D1, TSG101, TTC1, TTC19, TTC27,
TTI1, TUBA1A, TUBA1B, TUBA1C, TUBA3C, TUBA4A, TUBB, TUBB1, TUBB2A, TUBB2B, TUBB3, TUBB4A, TUBB4B, TUBB6, TUBG1, TUBGCP2, TUFM, TXLNA, TXLNG, TXN, TXN2, TXNDC5, U2SURP, UBA52, UBASH3B,
UBC, UBE2C, UBE2L3, UBE2S, UBE3C, UBR2, UCHL3, UFL1, UGGT1, UHRF1, ULK3, UNC45A, UNC93B1, UQCRC1, UQCRC2, URGCP, USE1, USH1C, USO1, USP11, USP19, USP4, USP7, USP8, USP9X,
VAC14, VAMP3, VAMP7, VAMP8, VAPA, VAPB, VASP, VAT1, VAV2, VCP, VDAC1, VDAC2, VIM, VIPAS39, VKORC1, VPS11, VPS16, VPS18, VPS25, VPS26A, VPS28, VPS29, VPS33A, VPS33B, VPS35,
VPS36, VPS37B, VPS39, VPS45, VPS4A, VPS4B, VPS51, VPS52, VRK1, VTA1, VTI1A, WASF2, WASH2P, WASHC2A, WASHC4, WASHC5, WASL, WDFY1, WDFY3, WDR6, WDR77, WFS1, WLS, WRN, WRNIP1,
WSB1, XIAP, XPNPEP3, XPO1, XPO4, XPO5, XPO7, XPOT, XRCC5, XRCC6, XRN1, XRN2, YAE1, YBX1, YIF1A, YIPF5, YKT6, YLPM1, YME1L1, YWHAB, YWHAE, YWHAG, YWHAQ, YWHAZ, ZBED4,
ZC3H11A, ZCCHC8, ZER1, ZFPL1, ZFYVE1, ZMPSTE24, ZNF121, ZNF148, ZNF24, ZNF281, ZNF300, ZNF326, ZNF568, ZNF638, ZNG1F, ZW10, ZWILCH, ZWINT

Link: http://www.ncbi.nlm.nih.gov/gene/29927
